Organism: Homo sapiens
Source: Enrichr library DepMap CRISPR GeneDependency CellLines 2023
Set type: genes whose CRISPR knockout reduces the fitness of a cancer cell line
Resource: https://depmap.org/

Genes (369):
TIMMDC1, PLEKHM1, ATP5ME, WNK4, SCNM1, TAC3, MALL, LMNA, MDM2, METTL17, KRTAP10-9, TNNT2, SCYL1, SUMO2, PIGO, ZBTB9, MMGT1, ADH5, QRSL1, ZFP91, RPL35A, PTK2, EVI5L, KLF5, SUZ12,
RTTN, BCDIN3D, KPNA4, LCE2C, RRN3, HUS1, POLR2M, PAX8, CRYGD, GPR161, SMIM3, ENSA, COA3, CS, LCN2, SLC25A5, SAP130, UBA6, H2AC8, IL36A, PKN2, BGLAP, UBE2Z, BCAR3, RTN4IP1,
ARHGEF11, MAPK15, RPP25L, EEF1AKMT3, PRADC1, INTS4, IPPK, LIX1L, RPS10, NR1I3, AMY2A, IRAG1, CCDC80, OS9, ATP6V0A1, YWHAZ, SLC3A2, PRPF39, RPSA, STARD7, ZFP36L2, UNC119, WDR36, H3C11, SMPD4,
CYB561D1, SOWAHC, HOXC4, MIX23, DLG5, H3C7, VTI1B, COA5, LSM14A, COA7, ARID3B, COX11, RNF168, RAB13, ILK, ZNF706, THRSP, LSM12, SLC68A1, SLC38A2, EPCAM, DAZAP2, EIF5AL1, HSF1, S100A5,
EEF1A1, CCDC51, CA5A, NRDC, BTAF1, SLC7A1, PFKFB4, H4C4, WRN, ZNF658, TEFM, RPL23A, BRMS1, BCL2L12, STRIP1, DDX28, GLRX5, FAM220A, COX6B1, ARHGAP24, H2AC25, RPL21, PCNP, TEDC2, APOBEC3H,
VEZT, CIP2A, SOX17, NDUFAF3, ZBTB39, LRRK2, RPL7L1, MRPL50, KIF18B, WDR70, RPL13A, CEND1, TMF1, MYB, SACK1C, HOXD13, SPRR1B, MYO19, SPATA13, ATXN7L3, PRRC2A, ZNHIT1, METTL15, ELOF1, TOX4,
PC, PRCC, LEO1, COG6, RILP, VEZF1, RICTOR, KIFBP, OARD1, MYO1A, ARF1, DDN, GP1BB, ATP23, SMG1, FNDC7, SYT2, YJEFN3, COASY, KCNC1, H2AC7, AHCYL1, XPR1, HEXIM1, PAQR6,
COQ2, ITGB1, NPM1, BRWD1, NOTCH4, SSBP3, UBE2S, THOC6, SLC25A38, GART, PRDX2, LIAS, PTBP1, LCE1F, UBAP2L, NUFIP2, CHTF8, HOXC11, FBLIM1, ARID1B, MAP3K11, MYG1, MINDY2, KATNB1, VCL,
MBTPS2, FAAP24, SLC4A5, CEP350, INHBE, MEAF6, PIK3CA, SMARCD1, CARM1, NDUFA8, KRTCAP2, ARMC5, KIDINS220, PIGH, NDUFB1, FAM168A, SETD5, EXOC2, LMBR1L, LCMT1, CEP131, EFNA3, ADAM30, TUFM, SINHCAF,
IMMT, RAB3D, RPL15, LGALS9, KRT8, KCNJ9, AVIL, CASC3, DLST, MTRF1L, KMT2D, NFYA, WDR83OS, WNT1, NDUFA6, VANGL2, PEX11B, RPL6, HSBP1, RPS2, ACOXL, MARK2, CIT, XAGE3, TJAP1,
TSHB, PCED1B, AJM1, RELA, PLAC9, ITGB5, FERMT2, KRTAP9-6, RCOR2, BRD2, FAM50A, ZNF593, ERCC6L2, CHTOP, RAD23A, PYURF, FCGR1A, KIAA2013, CERS2, MUC20, CYC1, MYBPHL, ANAPC13, FUCA1, SLC31A1,
SELENBP1, COXFA4, PLAUR, CHKA, TADA2A, RTRAF, NFKB1, MRPL9, PROB1, EPOP, PDLIM4, COX5B, GSTM3, HAP1, RAB7A, IDH3A, SPTSSA, PDE12, DPY30, SMG8, TYRO3, AQP6, RHOA, CPAMD8, PEAR1,
RPL36A, MAFF, VPS37C, ELK1, PAK2, RHOC, LRP4, REST, PDSS1, UBE2Q1, CCDC87, TEKT4, SNRPD3, ABRAXAS1, SLC25A51, HNRNPA1L2, ADRM1, C17orf58, WDR73, TLCD1, MRPL3, HIGD2A, NEK9, KRTAP21-1, HAPLN2,
ARL5C, DUXA, CACYBP, SACK1E, WARS2, NSUN4, LCE3A, CACNB3, MRPS35, NFKBIE, CATSPER1, TBC1D10C, PIGY, CNTN1, RFC1, NCKAP1, LCN15, RNF123, ZBTB10, ITGAV, MICOS10, TNFRSF8, AURKAIP1, SMARCA4, NXT1,
PRUNE1, BMF, THBS3, RASGRP2, SLC6A17, ZNF217, FPGS, MRPS25, MTMR6, TUBD1, NDUFB4, MANF, C1QL2, NTAN1, CXXC1, THRAP3, HNRNPA1, MIOS, TIPRL

Gene set: IGROV1
